Organism: Mus musculus
Source: miEAA, NPInter mature

microRNAs (3):
- mmu-miR-125b-5p
- mmu-miR-146a-5p
- mmu-miR-217-3p

microRNA set: MALAT1
